CALML5
Homo sapiens, Enrichr library BioPlex 2017

Set type: proteins that physically interact with the named protein or belong to its complex
Resource: http://bioplex.hms.harvard.edu/

Genes (26):
- ZSCAN20 (zinc finger and SCAN domain containing 20)
- DDX19B (DEAD-box helicase 19B)
- CCNYL1 (cyclin Y like 1)
- KIR3DS1 (killer cell immunoglobulin like receptor, three Ig domains and short cytoplasmic tail 1)
- GPR18 (G protein-coupled receptor 18)
- GDF5 (growth differentiation factor 5)
- CDK15 (cyclin dependent kinase 15)
- FRMD1 (FERM domain containing 1)
- KHDC4 (KH domain containing 4, pre-mRNA splicing factor)
- YJU2 (YJU2 splicing factor homolog)
- TBC1D22B (TBC1 domain family member 22B)
- DYRK4 (dual specificity tyrosine phosphorylation regulated kinase 4)
- SINHCAF (SIN3-HDAC complex associated factor)
- PDE4DIP (phosphodiesterase 4D interacting protein)
- RBM24 (RNA binding motif protein 24)
- LRRN3 (leucine rich repeat neuronal 3)
- CFAP298 (cilia and flagella associated protein 298)
- FTH1 (ferritin heavy chain 1)
- TNFRSF19 (TNF receptor superfamily member 19)
- UGT1A10 (UDP glucuronosyltransferase family 1 member A10)
- ASCC1 (activating signal cointegrator 1 complex subunit 1)
- PHAF1 (phagophore assembly factor 1)
- POC5 (POC5 centriolar protein)
- ITGA9 (integrin subunit alpha 9)
- ALDH2 (aldehyde dehydrogenase 2 family member)
- FCF1 (FCF1 rRNA-processing protein)
